# IRX4 human tf ARCHS4 coexpression

Organism: Homo sapiens
Source: Enrichr library ARCHS4 TFs Coexp
Set type: genes whose expression correlates most with the named gene across public RNA-seq samples
Resource: http://amp.pharm.mssm.edu/archs4

Genes (299):
ABCC1, ABCC10, ABCG5, ABRAXAS2, AC000081.2, AC007347.1, AC008753.3, AC009362.2, AC013399.3, AC015977.5, AC017078.1, AC090286.2, AC097713.5, AC098614.2, AC104843.3, AC111155.1, ACTR8, ADAM11, ADAMTS13, ADGRL1, AGAP10P, AKIRIN1, AL022237.3, AL132640.1, AL596220.1,
ANKRD11, ANKRD13B, ANKRD54, AP000568.2, APLP1, ARHGEF4, ASPHD1, ATF4, ATOSB, ATP5F1AP7, ATP6V1B1, BCL9, BICDL1, BIN1, BPHL, BTBD8, C1DP1, C1orf159, CATSPER2, CCDC106, CCDC71, CCER2, CDC42BPB, CDH3, CDK20,
CDR2L, CDS2, CEP170B, CHCHD1, CIART, CLCA2, CLCN2, CNIH2, CNOT6, COL17A1, CRAMP1, CRLF3, CTC-470C15.1, CTC-550B14.1, CTD-2062F14.2, CTD-2515H24.1, CTD-2550O8.7, DBIL5P, DISP3, DRAXIN, DRP2, DSG3, DSTYK, DTNB, DTX3,
DYM, DYNLL2, E2F3P2, ECH1, EEF1GP4, EFS, ELFN1, FAM171A2, FAM229A, FAM89B, FBLL1, FEZ2, FHP1, FIMP1, FOXO6, FTSJ1, GALNT16, GAP43, GAPDHP31, GJB3, GJB5, GLRX5, GNAS, GNAZ, GNG3,
GPC2, GPR153, GPR87, GRIK5, GRK5, HIC2, HSPD1P8, IFT57, IFT81, IRF6, IRGQ, IRX2, IRX3, IRX5, JAG2, JHY, KCNK15, KIZ, KLHL17, KLHL24, KRT14, KRT17, KRT6B, LAMA3, LAMB3,
LAMC2, LINC02898, LMLN, LMX1B, LRFN3, LRRC75B, LRRC8A, LYPLAL1, MAB21L2, MACO1, MED6, MEX3A, MGRN1, MIDN, MLLT1, MOSPD3, MPHOSPH9, MRPL35P1, MSANTD2, MTCP1, MTND3P25, MTPAP, MYO16, MYT1, NDUFB9,
NFASC, NLGN2, NPDC1, NPIPA3, NRM, NUMBL, OBSCN-AS1, OR7D2, OR8B7P, OR9Q1, PANX3, PCBP2, PCDHB3, PCNX4, PGM5P2, PHB1P5, PIN1P1, PIPOX, PKP3, PLAG1, PLEKHM2, PLEKHO1, PMM1, PNLIPRP3, POP7,
PPFIA3, PPP1R10, PRDX2, PRKG2, PROX1, PRRT1, PSMC1P11, PTMAP2, PTMAP4, PXDNL, RABL6, RALGPS1, RBM14, RBMX2P3, RERE, RHOB, RIC8B, RP1-200G19.1, RP1-272E8.1, RP11-1072C15.1, RP11-1396O13.2, RP11-195C7.2, RP11-206F17.2, RP11-20O24.4, RP11-213G2.3,
RP11-216N21.1, RP11-219G10.1, RP11-235D19.2, RP11-296O14.1, RP11-325O24.5, RP11-365H23.1, RP11-473P24.2, RP11-494M8.1, RP11-531F16.3, RP11-562A8.1, RP11-629F19.1, RP11-697N18.1, RP11-70F11.2, RP11-74E24.2, RP11-796G6.1, RP11-90H3.2, RP4-575N6.2, RP4-612C19.1, RP4-778K6.1, RP5-1000K24.2, RP5-1052M9.1, RPL13P, RPL26P37, RPL36, RPL36AP33,
RPL3P11, RPL5P14, RPL5P20, RPL7AP38, RPLP2, RPRM, RPS10P28, RPS20P21, RPS20P24, RPS20P25, RPS27P14, RPS6KA2, RPS8P6, RSF1, RTL9, RTP1, RUSC1, RYK, SBK1, SCX, SERPINB5, SFN, SH2B2, SHISA7, SKOR1,
SLC24A5, SLC39A13, SLC67A2, SORCS1, SPATA9, SPRED3, SREBF1, SSBP3, STMN3, TADA1, TBC1D25, TCF25, TDRD6, TELO2, TFAP2B, TLX3, TMEM121B, TMEM185A, TNFAIP1, TNS4, TRAPPC4, TRIM28, TSHZ2, TSLIG1, TSR3,
TUBB2B, TXNL4A, TXNP6, UBE2D2, UBE2R2, UCHL1, UGT2A1, UNC13A, UNC13B, UPK1A, VTI1B, WBP4, WDR86, WNK2, WRAP73, XKR4, ZBED4, ZKSCAN3, ZNF516, ZNF618, ZNF724, ZNF74, ZNHIT1, ZSWIM8
